Gene set: Nef Mediated CD4 Down-regulation
Species: Homo sapiens
Database: Enrichr library Reactome Pathways 2024
Set type: genes taking part in a curated pathway
Resource: https://reactome.org/download-data

Genes (10):
S100B, CD4, AP2A1, LCK, AP2M1, ARF1, AP2S1, AP2A2, AP2B1, ATP6V1H
